Organism: Homo sapiens
Source: miEAA, miRTarBase mature

microRNAs (19):
hsa-miR-650, hsa-miR-5186, hsa-miR-377-5p, hsa-miR-1910-3p, hsa-miR-455-3p, hsa-miR-2467-3p, hsa-miR-6086, hsa-miR-4695-5p, hsa-miR-665, hsa-miR-6499-3p, hsa-miR-6511a-5p, hsa-miR-4790-5p, hsa-miR-3612, hsa-miR-26b-5p, hsa-miR-4257, hsa-miR-1827, hsa-miR-4537, hsa-miR-6840-3p, hsa-miR-6516-5p

microRNA set: TRIM6
